Driver genes in MLYM
Homo sapiens, IntOGen compendium of mutational cancer drivers

Parent terms: is a Cancer driver genes, all tumour types

Drivers (58):
- ANKRD11 (ankyrin repeat domain 11): loss of function, (4% of 116 samples, ICGC_WGS_MLYM_MALY_DE_AD_2019)
- ARID1A (AT-rich interaction domain 1A): loss of function, (10% of 21 samples, ICGC_WGS_MLYM_MALY_DE_PED_2019); (5% of 116 samples, ICGC_WGS_MLYM_MALY_DE_AD_2019)
- ARID1B (AT-rich interaction domain 1B): loss of function, (5% of 116 samples, ICGC_WGS_MLYM_MALY_DE_AD_2019)
- B2M (beta-2-microglobulin): loss of function, (11% of 116 samples, ICGC_WGS_MLYM_MALY_DE_AD_2019)
- BCL10 (BCL10 immune signaling adaptor): activating, (3% of 116 samples, ICGC_WGS_MLYM_MALY_DE_AD_2019)
- BCL2 (BCL2 apoptosis regulator): activating, (41% of 116 samples, ICGC_WGS_MLYM_MALY_DE_AD_2019)
- BCL6 (BCL6 transcription repressor): activating, (14% of 21 samples, ICGC_WGS_MLYM_MALY_DE_PED_2019); (3% of 116 samples, ICGC_WGS_MLYM_MALY_DE_AD_2019)
- BCL7A (BAF chromatin remodeling complex subunit BCL7A): activating, (5% of 116 samples, ICGC_WGS_MLYM_MALY_DE_AD_2019)
- BRAF (B-Raf proto-oncogene, serine/threonine kinase): activating, (3% of 116 samples, ICGC_WGS_MLYM_MALY_DE_AD_2019)
- BTG2 (BTG anti-proliferation factor 2): loss of function, (9% of 116 samples, ICGC_WGS_MLYM_MALY_DE_AD_2019)
- CARD11 (caspase recruitment domain family member 11): activating, (5% of 116 samples, ICGC_WGS_MLYM_MALY_DE_AD_2019)
- CCND3 (cyclin D3): activating, (14% of 21 samples, ICGC_WGS_MLYM_MALY_DE_PED_2019)
- CD79B (CD79b molecule): activating, (7% of 116 samples, ICGC_WGS_MLYM_MALY_DE_AD_2019)
- CDKN2A (cyclin dependent kinase inhibitor 2A): loss of function, (3% of 116 samples, ICGC_WGS_MLYM_MALY_DE_AD_2019)
- CREBBP (CREB binding lysine acetyltransferase): loss of function, (28% of 116 samples, ICGC_WGS_MLYM_MALY_DE_AD_2019)
- CXCR4 (C-X-C motif chemokine receptor 4): loss of function, (2% of 116 samples, ICGC_WGS_MLYM_MALY_DE_AD_2019)
- DDX3X (DEAD-box helicase 3 X-linked): loss of function, (19% of 21 samples, ICGC_WGS_MLYM_MALY_DE_PED_2019)
- EBF1 (EBF transcription factor 1): activating, (8% of 116 samples, ICGC_WGS_MLYM_MALY_DE_AD_2019)
- EP300 (EP300 lysine acetyltransferase): loss of function, (10% of 116 samples, ICGC_WGS_MLYM_MALY_DE_AD_2019)
- EZH2 (enhancer of zeste 2 polycomb repressive complex 2 subunit): activating, (19% of 116 samples, ICGC_WGS_MLYM_MALY_DE_AD_2019)
- FAS (Fas cell surface death receptor): loss of function, (3% of 116 samples, ICGC_WGS_MLYM_MALY_DE_AD_2019)
- FBXO11 (F-box protein 11): activating, (19% of 21 samples, ICGC_WGS_MLYM_MALY_DE_PED_2019) | loss of function, (3% of 116 samples, ICGC_WGS_MLYM_MALY_DE_AD_2019)
- FCGR2B (Fc gamma receptor IIb): loss of function, (3% of 116 samples, ICGC_WGS_MLYM_MALY_DE_AD_2019)
- FOXO1 (forkhead box O1): activating, (14% of 21 samples, ICGC_WGS_MLYM_MALY_DE_PED_2019); (6% of 116 samples, ICGC_WGS_MLYM_MALY_DE_AD_2019)
- GNA13 (G protein subunit alpha 13): loss of function, (14% of 21 samples, ICGC_WGS_MLYM_MALY_DE_PED_2019)
- HLA-A (major histocompatibility complex, class I, A): activating, (2% of 116 samples, ICGC_WGS_MLYM_MALY_DE_AD_2019)
- HLA-B (major histocompatibility complex, class I, B): loss of function, (4% of 116 samples, ICGC_WGS_MLYM_MALY_DE_AD_2019)
- ID3 (inhibitor of DNA binding 3): loss of function, (67% of 21 samples, ICGC_WGS_MLYM_MALY_DE_PED_2019)
- IRF4 (interferon regulatory factor 4): activating, (4% of 116 samples, ICGC_WGS_MLYM_MALY_DE_AD_2019)
- JAK1 (Janus kinase 1): activating, (2% of 116 samples, ICGC_WGS_MLYM_MALY_DE_AD_2019)
- KLHL6 (kelch like family member 6): activating, (8% of 116 samples, ICGC_WGS_MLYM_MALY_DE_AD_2019)
- KMT2D (lysine methyltransferase 2D): loss of function, (33% of 116 samples, ICGC_WGS_MLYM_MALY_DE_AD_2019)
- MEF2B (myocyte enhancer factor 2B): loss of function, (10% of 116 samples, ICGC_WGS_MLYM_MALY_DE_AD_2019)
- MYC (MYC proto-oncogene, bHLH transcription factor): activating, (76% of 21 samples, ICGC_WGS_MLYM_MALY_DE_PED_2019)
- MYD88 (MYD88 innate immune signal transduction adaptor): activating, (5% of 116 samples, ICGC_WGS_MLYM_MALY_DE_AD_2019)
- NFKBIA (NFKB inhibitor alpha): loss of function, (5% of 116 samples, ICGC_WGS_MLYM_MALY_DE_AD_2019)
- NFKBIE (NFKB inhibitor epsilon): loss of function, (3% of 116 samples, ICGC_WGS_MLYM_MALY_DE_AD_2019)
- NOTCH2 (notch receptor 2): loss of function, (3% of 116 samples, ICGC_WGS_MLYM_MALY_DE_AD_2019)
- NSD1 (nuclear receptor binding SET domain protein 1): activating, (2% of 116 samples, ICGC_WGS_MLYM_MALY_DE_AD_2019)
- P2RY8 (P2Y receptor family member 8): activating, (10% of 21 samples, ICGC_WGS_MLYM_MALY_DE_PED_2019)
- PCBP1 (poly(rC) binding protein 1): loss of function, (10% of 21 samples, ICGC_WGS_MLYM_MALY_DE_PED_2019)
- POU2F2 (POU class 2 homeobox 2): activating, (5% of 116 samples, ICGC_WGS_MLYM_MALY_DE_AD_2019)
- RHOA (ras homolog family member A): activating, (10% of 21 samples, ICGC_WGS_MLYM_MALY_DE_PED_2019)
- ROBO2 (roundabout guidance receptor 2): activating, (10% of 21 samples, ICGC_WGS_MLYM_MALY_DE_PED_2019)
- SGK1 (serum/glucocorticoid regulated kinase 1): loss of function, (5% of 116 samples, ICGC_WGS_MLYM_MALY_DE_AD_2019)
- SIRPA (signal regulatory protein alpha): activating, (3% of 116 samples, ICGC_WGS_MLYM_MALY_DE_AD_2019)
- SMARCA4 (SWI/SNF related BAF chromatin remodeling complex subunit ATPase 4): activating, (33% of 21 samples, ICGC_WGS_MLYM_MALY_DE_PED_2019)
- SOCS1 (suppressor of cytokine signaling 1): loss of function, (16% of 116 samples, ICGC_WGS_MLYM_MALY_DE_AD_2019)
- SPEN (spen family transcriptional repressor): loss of function, (8% of 116 samples, ICGC_WGS_MLYM_MALY_DE_AD_2019)
- STAT3 (signal transducer and activator of transcription 3): activating, (3% of 116 samples, ICGC_WGS_MLYM_MALY_DE_AD_2019)
- STAT6 (signal transducer and activator of transcription 6): activating, (12% of 116 samples, ICGC_WGS_MLYM_MALY_DE_AD_2019)
- TBL1XR1 (TBL1X/Y related 1): activating, (14% of 21 samples, ICGC_WGS_MLYM_MALY_DE_PED_2019); (4% of 116 samples, ICGC_WGS_MLYM_MALY_DE_AD_2019)
- TET2 (tet methylcytosine dioxygenase 2): loss of function, (3% of 116 samples, ICGC_WGS_MLYM_MALY_DE_AD_2019)
- TMSB4X (thymosin beta 4 X-linked): loss of function, (7% of 116 samples, ICGC_WGS_MLYM_MALY_DE_AD_2019)
- TNC (tenascin C): activating, (4% of 116 samples, ICGC_WGS_MLYM_MALY_DE_AD_2019)
- TNFRSF14 (TNF receptor superfamily member 14): loss of function, (20% of 116 samples, ICGC_WGS_MLYM_MALY_DE_AD_2019)
- TP53 (tumor protein p53): activating, (33% of 21 samples, ICGC_WGS_MLYM_MALY_DE_PED_2019); (9% of 116 samples, ICGC_WGS_MLYM_MALY_DE_AD_2019)
- ZFP36L1 (ZFP36 like 1 zinc finger CCCH-type): activating, (2% of 116 samples, ICGC_WGS_MLYM_MALY_DE_AD_2019)
